corpus callosum agenesis-abnormal genitalia syndrome
Homo sapiens, Alliance of Genome Resources disease annotations

A syndrome characterized by agenesis of the corpus callosum, severe intellectual disability, seizures, and spasticity with males showing a severe phenotype and females showing a mild or non-affected phenotype that has material basis in mutation in ARX on chromosome Xp21.3.

Identifier: DOID:0112151
Synonyms: ACC-abnormal genitalia syndrome; ACC with abnormal genitalia; agenesis of corpus callosum with abnormal genitalia; corpus callosum agenesis with abnormal genitalia; microcephaly-corpus callosum agenesis-abnormal genitalia syndrome; Proud-Levine-Carpenter syndrome
Parent terms: is a X-linked monogenic disease; is a intellectual disability; is a syndrome; is a Urogenital Abnormalities; is a Agenesis of Corpus Callosum
Evidence codes: IAGP association of genotype and phenotype

Associated genes (1):
- ARX (aristaless related homeobox): implicated, IAGP
